Organism: Mus musculus
Source: DoRothEA, low-confidence levels D and E
Confidence scale: A (highest, curated) to E (lowest, predicted from motifs or co-expression)

Confidence E, positive mode of regulation (54):
Cpeb1 Orai3 Gad1 Eif3j1 Atp8b2 Slc6a12 Rspo1 Dmrta1 Rrad Gja6 Sod3 Myo3b Gpr137b Ppl Pigc Ppm1h Nop53 Ctsk Aldh3b1 Yipf3 Zfp385b Glmp Mmp14 Perp Fibin
Slc43a1 Mxra8 Ggact Plce1 Cebpa Npc2 Ccbe1 Hand2 Eif3j2 Prlr Mex3d Ppp1r3g Evc2 Wdr86 Pik3ip1 Prkg2 Dnase2a Zdhhc7 Hspa12b Mfap2 Tef Fgf22 Erich2 Ypel4 Fbln1
Abca9 Glis1 Gper1 Tox3

Transcription factor: Sp5 (trans-acting transcription factor 5)
